Organism: Homo sapiens
Source: Human Phenotype Ontology gene annotations

Genes with this phenotype in their diseases (7):
- ADORA2A (adenosine A2a receptor): Acute encephalopathy with biphasic seizures and late reduced diffusion (ORPHA:363549, occasional)
- CACNA1H (calcium voltage-gated channel subunit alpha1 H): Childhood absence epilepsy (ORPHA:64280, occasional)
- GABRA1 (gamma-aminobutyric acid type A receptor subunit alpha1): Childhood absence epilepsy (ORPHA:64280, occasional)
- GABRB3 (gamma-aminobutyric acid type A receptor subunit beta3): Childhood absence epilepsy (ORPHA:64280, occasional)
- GABRG2 (gamma-aminobutyric acid type A receptor subunit gamma2): Childhood absence epilepsy (ORPHA:64280, occasional)
- JRK (Jrk helix-turn-helix protein): Childhood absence epilepsy (ORPHA:64280, occasional)
- POMGNT1 (protein O-linked mannose N-acetylglucosaminyltransferase 1 (beta 1,2-)): muscular dystrophy-dystroglycanopathy (congenital with brain and eye anomalies), type A3 (OMIM:253280)

Phenotype: Uncontrolled eye movements
Identifier: HP:0007738
Parent terms: is a Abnormal involuntary eye movements
